Organism: Homo sapiens
Source: miEAA, miRTarBase mature

microRNAs (117):
- hsa-miR-1252-3p
- hsa-miR-106b-5p
- hsa-miR-629-5p
- hsa-miR-5698
- hsa-miR-6767-3p
- hsa-miR-106a-5p
- hsa-miR-509-3p
- hsa-miR-4717-3p
- hsa-miR-24-3p
- hsa-miR-603
- hsa-miR-30c-2-3p
- hsa-miR-3609
- hsa-miR-548as-3p
- hsa-miR-1275
- hsa-miR-4786-5p
- hsa-miR-101-3p
- hsa-miR-7111-5p
- hsa-miR-6780a-5p
- hsa-miR-297
- hsa-miR-147b-3p
- hsa-miR-495-5p
- hsa-miR-3689a-3p
- hsa-miR-329-3p
- hsa-miR-548b-3p
- hsa-miR-5701
- hsa-miR-92a-2-5p
- hsa-miR-93-5p
- hsa-let-7f-5p
- hsa-miR-3613-3p
- hsa-miR-30c-1-3p
- hsa-miR-4487
- hsa-miR-6739-5p
- hsa-miR-744-3p
- hsa-miR-548t-3p
- hsa-miR-1288-5p
- hsa-miR-193b-3p
- hsa-miR-6779-5p
- hsa-miR-193a-3p
- hsa-miR-98-5p
- hsa-miR-195-3p
- hsa-miR-411-3p
- hsa-miR-887-5p
- hsa-miR-4775
- hsa-miR-30b-3p
- hsa-miR-3941
- hsa-miR-4525
- hsa-miR-8485
- hsa-miR-4523
- hsa-miR-20b-5p
- hsa-miR-4319
- hsa-miR-197-3p
- hsa-miR-4472
- hsa-miR-548ay-3p
- hsa-miR-582-5p
- hsa-miR-5047
- hsa-miR-196a-5p
- hsa-miR-548aa
- hsa-miR-187-3p
- hsa-miR-558
- hsa-miR-6733-5p
- hsa-miR-3153
- hsa-let-7e-5p
- hsa-miR-379-3p
- hsa-miR-548ap-3p
- hsa-miR-5010-3p
- hsa-miR-345-3p
- hsa-miR-590-3p
- hsa-miR-383-5p
- hsa-miR-3662
- hsa-miR-103a-3p
- hsa-miR-484
- hsa-miR-1273h-5p
- hsa-miR-4704-3p
- hsa-miR-107
- hsa-miR-125a-5p
- hsa-miR-7156-3p
- hsa-miR-496
- hsa-miR-4746-3p
- hsa-miR-567
- hsa-miR-2113
- hsa-miR-4328
- hsa-miR-526b-3p
- hsa-miR-8077
- hsa-miR-5010-5p
- hsa-miR-4686
- hsa-miR-1301-3p
- hsa-miR-519d-3p
- hsa-miR-20a-5p
- hsa-miR-548ah-5p
- hsa-miR-625-5p
- hsa-miR-362-3p
- hsa-miR-6869-5p
- hsa-miR-210-3p
- hsa-miR-4732-3p
- hsa-miR-17-5p
- hsa-miR-378a-3p
- hsa-miR-545-5p
- hsa-miR-3689b-3p
- hsa-miR-4723-5p
- hsa-miR-3912-5p
- hsa-miR-6786-5p
- hsa-miR-548at-3p
- hsa-miR-16-2-3p
- hsa-miR-382-5p
- hsa-miR-4447
- hsa-miR-3924
- hsa-miR-3160-3p
- hsa-miR-4665-5p
- hsa-miR-6788-5p
- hsa-miR-6870-5p
- hsa-miR-125b-5p
- hsa-miR-6834-3p
- hsa-miR-6504-3p
- hsa-miR-670-5p
- hsa-miR-4796-3p
- hsa-miR-3689c
- hsa-miR-7849-3p

microRNA set: DYRK2
